# PKMYT1AR (PKMYT1 associated lncRNA)

Organism: Homo sapiens
Source: LncTarD

Positively regulated targets (1):
- PKMYT1 (protein kinase, membrane associated tyrosine/threonine 1): Non-small cell lung cancer, ceRNA(miR-485-5p), cell proliferation(+);cell migration(+);cell stemness(+);WNT signaling pathway(+);; PMID 34856993
